GO term: spine apparatus assembly
Species: Mus musculus
Database: Gene Ontology annotations
Description: The aggregation, arrangement and bonding together of a set of components to form a spine apparatus.
Identifier: GO:1905355
Synonyms: spine apparatus formation
Parent terms: is a organelle assembly
Aspect: biological process
Evidence codes: IBA biological aspect of ancestor; IMP mutant phenotype

Genes annotated directly (1):
- Synpo (synaptopodin): involved in, IMP (occurs in hippocampal neuron; occurs in telencephalon; part of regulation of long-term neuronal synaptic plasticity) PMID:12928494; IBA
